Disease: chronic venous insufficiency
Species: Rattus norvegicus
Database: Alliance of Genome Resources disease annotations
Description: A venous insufficiency that is characterized by lower extremity swelling, hyperpigmentation, pruritus and venous ulceration caused by blood pooling in the veins.
Identifier: DOID:0050853
Synonyms: Chronic Venous Disease; Chronic Venous Insufficiencies
Parent terms: is a venous insufficiency
Evidence codes: IEA electronic annotation

Associated genes (2):
- Cat (catalase): marker via orthology, IEA based on CAT (Hsa)
- Pecam1 (platelet and endothelial cell adhesion molecule 1): marker via orthology, IEA based on PECAM1 (Hsa)
